Organism: Homo sapiens
Source: miEAA, Cellular miRNAome Highly expressed mature

microRNAs (7):
hsa-let-7i-5p hsa-let-7a-5p hsa-let-7f-5p hsa-miR-140-3p hsa-miR-103a-3p hsa-let-7b-5p hsa-let-7g-5p

microRNA set: Highly expressed in B cell naive
